Disease: congenital myopathy 25
Species: Xenopus tropicalis
Database: Alliance of Genome Resources disease annotations
Description: A congenital myopathy characterized by prominent facial, ocular, and bulbar features that has material basis in homozygous mutation in the JPH1 gene on chromosome 8q21.
Identifier: DOID:0061256
Synonyms: CMYO25
Parent terms: is a autosomal recessive disease; is a congenital myopathy
Evidence codes: IEA electronic annotation

Associated genes (1):
- jph1 (junctophilin 1): implicated via orthology, IEA based on JPH1 (Hsa)
